JVM-2
Homo sapiens, Harmonizome dataset COSMIC Cell Line Gene Mutation Profiles

disease: leukemia, chronic, B cell (Cell Line Ontology, CLO_0007047)

Set type: cell line
Association: gene-cell line associations by mutation of gene in cell line
Measurement: gene mutation by data aggregation

Genes (257):
ABCA13, ABHD16B, ACACB, ACSBG1, ADAD2, ADAMTS14, ADAMTS18, ADAMTS5, ADGRD2, AKR7A2, ALG1, ANKRD1, ANKRD18B, ANO1, ARHGAP24, ARHGAP31, ARID4A, ARNT, ASB17, ATP4B, ATP5F1C, ATXN7L2, B3GNT5, BDKRB2, BFSP1,
BLTP1, BOD1L1, BPHL, C8B, CADPS2, CCNB1, CCT8L2, CDC42BPA, CELSR1, CER1, CFAP58, CHRM1, CLCN1, CLCNKB, CLEC4G, CT47B1, CUBN, CUL7, CWC22, CYB561, CYP11B1, DECR2, DHX38, DLAT, DLG5,
DNAH7, DNAH8, DOCK10, DPEP1, DRC11, DTX1, EGFLAM, EGFR, EHBP1L1, EIF2AK1, EIF3L, ENPEP, EVX2, F5, FABP7, FAHD2A, FAM117A, FAM120C, FAM43B, FAM47B, FBN3, FBXL13, FGF16, FGFR2, FGFR4,
FGG, FN3K, FOLH1, FOXM1, FOXR1, FRY, FYN, GATA3, GCDH, GDAP1L1, GLT6D1, GPC1, GPM6A, GPR32, GPR78, GPRASP1, GPS1, GUCY1A1, HEATR1, HERC1, HLA-A, HLA-C, HLA-DRB1, HOXC12, HS1BP3,
ICE1, IQCH, IRF2BP2, JPH1, KCNA7, KCND1, KCNJ12, KLHL30, KRT76, KRT8P11, LAMB2, LETMD1, LGALS9, LHX3, LIFR, LMF1, LOC81691, LOX, LOXL4, LRIG2, LRP2, LRRC30, LRRTM1, MAP3K7, MARK3,
MASP2, MCMDC2, MEPCE, METTL18, MFSD2B, MGA, MKRN1, MRPL36, MSL2, MTUS1, MUC16, MUC2, MUC4, MUC5AC, MUC5B, MXRA5, MYBBP1A, MYH15, NAA30, NADSYN1, NCOA2, NCR2, NEK5, NLRP9, NOD2,
NOL3, NPM3, NUDT17, NUP155, OGDH, OIP5, OR1C1, OTOG, PAICS, PAPOLA, PARP10, PARP15, PCDHA6, PCDHB10, PCLO, PCYT2, PDCD4, PDE4DIP, PDE9A, PIAS4, PIGU, PIK3C2G, PITPNM2, PLD1, PLEC,
PNLIP, POLDIP3, POM121C, PPP1R15A, PPP4R3B, PPT2, PRPF4, PSG8, RAB3GAP2, RABEP2, RAPGEF2, RAPGEF3, RBMS1, RHEB, RNF17, RNF186, RNF215, RNF44, RPP30, SCN3A, SCYL1, SEC24B, SEPTIN8, SHANK2, SHH,
SLC12A1, SLC13A2, SLC24A1, SLC43A3, SLC6A13, SLC6A16, SLC6A20, SLCO1A2, SOD2, SORCS1, SORCS2, SORCS3, SPON1, STAG3, STEAP4, STYX, SULF1, SYBU, SYTL2, TAF1C, TBCC, TCF3, TDRD7, TENM4, TET3,
THSD7B, TNFRSF11B, TNKS, TREM2, TRIM13, TRIM49, TRPM6, TSPAN16, TSPAN9, TTN, UBAP2, UBQLNL, UGT1A4, USO1, UTS2B, VAPA, VILL, WBP2NL, WDR11, WDR54, WIZ, XIRP1, XIRP2, ZC3H14, ZFP3,
ZNF148, ZNF208, ZNF397, ZNF519, ZNF57, ZNF837, ZSCAN20
